SH4
Homo sapiens, Harmonizome dataset DepMap CRISPR Gene Dependency

Link: https://depmap.org/portal/cell_line/ACH-000441
Set type: cell line
Association: gene-cell line associations by sensitivity of cell line to gene knockdown
Measurement: relative cell proliferation

Genes (536):
PLCB4, HTR2B, CANX, SULT4A1, SH3BP4, SLC38A9, ZBTB10, NSDHL, LIF, ETV5, CITED1, BNC2, PRSS1, SKI, NR4A1, PARVG, FBLN1, DLX2, SIK2, LSS, LRBA, TBC1D5, RASA4B, SLC39A1, PAX3,
USP38, TSPO, SPG21, CDC42EP3, SC5D, FIG4, PDIA3, ZSWIM6, PON2, GOPC, TSN, IGSF11, NFAT5, CLDN1, DAAM2, SOX5, EBP, TMEM259, PCDHGA3, USP16, MIDN, MAP2K2, TBX2, WDR81, PSKH2,
SERHL2, RRAGD, SQLE, NSD3, A4GALT, CERKL, UBR7, WDR91, WIZ, GDI2, ING5, SIAH1, BTBD3, NAP1L1, SNED1, RPS6KA5, UBALD2, UBAC1, INPP5A, IFNA4, MEF2C, BIK, PDX1, KAT6A, ZNF462,
HGSNAT, ZNF699, DUSP4, PDHA1, IFT22, RAP2B, MYH7, CHRNA4, METAP1D, PIM3, SLC20A2, USP14, ARMC9, NCOR2, FXR1, MGAT3, MAP2K1, ZNF787, MARCHF11, CYP51A1, RPS6KA3, EXO1, TRABD2A, DRAM1, EHMT1,
SGK1, SLC5A3, CSRNP2, RIC8A, BRD1, SPIRE1, PDE3B, CALU, ZSWIM8, TOP2B, CMTM6, CDH2, KLF7, HSD17B7, ICMT, MLLT1, TRPV5, SAMD4A, BRAF, NGLY1, CDHR1, GNAQ, IER2, NAT16, DNAJC13,
AJAP1, GMEB1, A3GALT2, PDCD1, PALM, FDFT1, UCKL1, GDAP2, PNMA8A, PDHB, ADAMTS12, POMK, PROK2, PDCD2L, DNAJC24, DENND4C, MAP3K5, VPS8, TTLL12, XRCC4, MEF2D, WASHC3, TMEM208, RPH3AL, FETUB,
COMMD3, PLPP5, GNA11, JAM3, OR6F1, MICALL1, PSG11, CDC50A, PLIN2, WASHC4, CPA1, CLIC6, HOXD13, DHCR24, RNF185, SLC25A1, CEACAM8, LRP11, CRYGC, SOX10, FUS, SPIN1, WASHC5, RPL41, SETD1B,
MNT, GUCA1B, LZTS3, GNB2, PRKCE, CCDC170, MAPK1, SMPD3, MITF, ZNF506, PGLS, SREBF2, SNX27, KIAA0930, BRPF1, OR2L13, HSF4, DDI2, AP3B1, BECN1, GSX2, DOT1L, NUDCD2, ZBTB4, HNRNPAB,
SLC43A2, PAGE2, RSAD2, C10orf88, OGA, TYW1, CHD1, SERP1, TNNI2, CHD9, CEL, GPRC5D, ALDH1L1, SIGLECL1, DYNLT1, GJC1, MPPED1, PRKAR1A, PON1, SUSD4, RAD54L2, CLEC18A, PPP1R13B, GARRE1, GYG1,
PTP4A1, NACC2, PROS1, TJP1, ATP6V0A1, CFAP410, PRMT3, RHBDD3, DPH5, SLC61A1, MOGS, PARN, PPM1G, UMOD, SDC1, SLC7A4, DPH2, MTDH, GIPC1, OR1J4, MIB1, PHIP, CCNDBP1, DLX1, IL25,
MRFAP1, SELENOS, ORAI2, MED15, LOC105375355, KIF2C, MED25, TMEM276, ADAMTS17, CALML4, CDK2AP1, ANKRD13B, AIFM3, SUSD6, FAM209A, OXSM, S100A4, PSG2, TMPRSS9, FCRLA, GPATCH2, POLE4, TRIM28, GRP, PEX11G,
DUSP5, NUPR2, ANKHD1, USP15, NR4A2, KIF2A, ATXN7L3, SMAD4, CAPS, CLEC18B, KLF10, MEAK7, ZNF789, CCNT2, SIDT2, LVRN, UGT2A3, DLAT, MBTD1, DTX2, RIMS2, TMEM98, C2CD4D, SCO1, KMO,
USP32, TERT, SPTLC2, RAC2, ACD, EGLN2, HOXB3, OR2M3, POC1A, FCGR2B, TADA2B, KCNK10, TOR1AIP2, VKORC1L1, PCDHGA1, GPATCH8, PMEPA1, MICOS13, SLC49A3, PSPH, TRIM11, TACR3, TPST1, SULT2B1, MSMO1,
SPANXN3, TMEM74B, PRUNE2, RAPGEF4, SRGAP3, HYDIN, RREB1, SLC22A3, KDSR, NEURL2, TMEM14B, ELAVL1, CRNN, TMPRSS13, ANO7, GPSM1, EMC2, SRI, PSME3, POU3F1, RRP36, PBX2, TACC1, CBLN4, AKAP11,
HEATR5B, MGAT2, GALT, CHFR, MEX3B, CCND3, BAZ1B, GPBP1, SGSM1, NFYA, MED13L, GXYLT2, SLX9, TBC1D25, CCDC74B, TRPV6, AIP, SLC9B2, MGMT, ZXDA, PPM1D, SUPT20H, EXOC6B, IL17D, BLOC1S5,
AKAP13, ARHGEF5, CD101, RIPOR2, VMA21, ZBED4, SPSB1, UBR3, MMGT1, MBLAC2, OR1L3, DCLK3, SMIM17, FKBP1A, NONO, NQO1, MAP4, WSCD1, ZNF24, IBA57, ENC1, HECTD1, GGCT, TMEM69, POLE3,
COQ8A, KBTBD11, NDUFV2, TADA1, NBPF3, POLG, NIF3L1, SIRT3, LPCAT4, SMG8, PPP1R16A, CPED1, GPC6, AMER2, AFMID, COX15, SIGLEC7, RC3H1, AHSA1, PDSS2, GSTA4, HTT, PHF8, ADAM9, DNAJA2,
ASL, DYNC1LI2, AFM, IL22RA2, MEAF6, BICRAL, ASPRV1, SKIDA1, HOXB1, OR7D4, ABCA12, FCHO2, NSMF, TUBB2A, ITGB2, MEMO1, DOLK, ARMC5, TNNT2, CCT8L2, DGKE, MYO5B, SCHIP1, HSPA14, SLC41A2,
KRTAP17-1, OR8A1, MFSD2B, OR51B6, HRG, ANKRD34A, RTP5, FGR, KRTAP19-4, CCDC22, FBLN7, MAML1, REV1, SNAP29, DPH1, CYB5B, GRIK5, SV2C, RNASEH2C, PRMT6, TIPE1, TBC1D9, AFTPH, SLC25A28, CTIF,
COL15A1, ELF2, SIRT7, TEDC1, OR14C36, TAF5L, HSD17B12, HOXB13, OR2M5, ZBTB47, SHISA5, NEK1, HEATR3, SUPT7L, DGCR6L, DNAJB11, SH2B3, TRIT1, CIB4, CES4A, CACUL1, KIAA1671, ASB18, PTPRN2, RTL6,
RAMP3, OR8J1, LGALS3BP, OR1E2, FABP12, CARM1, ARX, ATP5MGL, ADGRF1, IFT172, PPP2R2A, EMID1, STEAP3, LRRC75B, MLN, TEDC2, RNF114, ACP3, SKIC3, TRPT1, IFT27, KIF1C, UBE2Q1, CNPY4, TMEM141,
MOGAT1, DTD2, ADCK2, NFATC4, KRTAP12-4, FAM221A, CD2BP2, SPIN4, LSMEM1, GARIN1A, SH3RF2
